Gene And Protein Expression By JAK-STAT Signaling After Interleukin-12 Stimulation R-HSA-8950505
Homo sapiens, Enrichr library Reactome 2022

Set type: genes taking part in a curated pathway
Resource: https://reactome.org/download-data

Genes (35):
- GSTO1 (glutathione S-transferase omega 1)
- PPIA (peptidylprolyl isomerase A)
- MSN (moesin)
- TCP1 (t-complex 1)
- IFNG (interferon gamma)
- HSPA9 (heat shock protein family A (Hsp70) member 9)
- STAT4 (signal transducer and activator of transcription 4)
- BOLA2B (bolA family member 2B)
- RPLP0 (ribosomal protein lateral stalk subunit P0)
- S100A9 (S100 calcium binding protein A9)
- PKN2 (protein kinase N2)
- RALA (RAS like proto-oncogene A)
- ANXA2 (annexin A2)
- PITPNA (phosphatidylinositol transfer protein alpha)
- TOX4 (TOX high mobility group box family member 4)
- SERPINB2 (serpin family B member 2)
- TALDO1 (transaldolase 1)
- VPS72 (vacuolar protein sorting 72 homolog)
- PDCD4 (programmed cell death 4)
- IL10 (interleukin 10)
- LMNB1 (lamin B1)
- HNRNPA2B1 (heterogeneous nuclear ribonucleoprotein A2/B1)
- CA1 (carbonic anhydrase 1)
- HNRNPF (heterogeneous nuclear ribonucleoprotein F)
- RAP1B (RAP1B, member of RAS oncogene family)
- CDC42 (cell division cycle 42)
- MTAP (methylthioadenosine phosphorylase)
- SOD1 (superoxide dismutase 1)
- HNRNPDL (heterogeneous nuclear ribonucleoprotein D like)
- CAPZA1 (capping actin protein of muscle Z-line subunit alpha 1)
- PSME2 (proteasome activator subunit 2)
- AURKAIP1 (aurora kinase A interacting protein 1)
- CNN2 (calponin 2)
- GSTA2 (glutathione S-transferase alpha 2)
- SNRPA1 (small nuclear ribonucleoprotein polypeptide A')
